# Mitotic Metaphase and Anaphase

Organism: Rattus norvegicus
Source: Reactome, Enrichment Map gene sets
Note: members projected from human orthologs

Genes (209):
Adrm1, Ahctf1, Anapc1, Anapc10, Anapc15, Anapc16, Anapc2, Anapc4, Anapc5, Anapc7, Ankle2, Aurkb, B9d2, Banf1, Birc5, Bub1, Bub1b, Cc2d1b, Ccnb1, Ccnb2, Ccnb2-ps2, Cdc16, Cdc20, Cdc23, Cdc26,
Cdc27, Cdca5, Cdca8, Cdk1, Cenpa, Cenpc, Cenpe, Cenpf, Cenph, Cenpi, Cenpk, Cenpl, Cenpm, Cenpn, Cenpo, Cenpp, Cenpq, Cenpt, Cenpu, Chmp2a, Chmp2b, Chmp3, Chmp4b, Chmp4c, Chmp6,
Chmp7, Ckap5, Clasp1, Clasp2, Clip1, Dsn1, Dync1h1, Dync1i1, Dync1i2, Dync1li1, Dync1li2, Dynll1, Dynll2, Emd, Ercc6l, Espl1, Fbxo5, Hdac8, Incenp, Ist1, Itgb3bp, Kif18a, Kif2a, Kif2b, Kif2c,
Knl1, Kntc1, Kpnb1, Lbr, Lmna, Lmnb1, Mad1l1, Mad2l1, Mapre1, Mis12, Ndc1, Ndc80, Nde1, Ndel1, Nsl1, Nudc, Nuf2, Nup107, Nup133, Nup155, Nup160, Nup188, Nup205, Nup35, Nup37,
Nup43, Nup85, Nup93, Nup98, Pafah1b1, Pds5a, Pds5b, Plk1, Pmf1, Pom121, Ppp1cc, Ppp2ca, Ppp2cb, Ppp2r1a, Ppp2r1b, Ppp2r2a, Ppp2r5a, Ppp2r5b, Ppp2r5c, Ppp2r5d, Ppp2r5e, Psma1, Psma2, Psma3, Psma4,
Psma5, Psma6, Psma7, Psmb1, Psmb2, Psmb3, Psmb4, Psmb5, Psmb6, Psmb6l1, Psmb7, Psmc1, Psmc2, Psmc3, Psmc4, Psmc5, Psmc6, Psmd1, Psmd11, Psmd12, Psmd13, Psmd14, Psmd2, Psmd3, Psmd6,
Psmd7, Psmd8, Pttg1, Rad21, Ran, Ranbp2, Rangap1, Rbm39, Rcc1, Rcc2, Rps27, Rps27a, Sec13, Sgo1, Sgo2, Sirt2, Ska1, Ska2, Ska2l1, Smc1a, Smc3, Spast, Spc24, Spc25, Spdl1,
Stag1, Stag2, Sumo1, Taok1, Tuba1a, Tuba1b, Tuba1c, Tuba3b, Tuba4a, Tuba8, Tubal3, Tubb1, Tubb2a, Tubb2b, Tubb3, Tubb4a, Tubb4b, Tubb6, Ubb, Ubbl1, Ubc, Ube2c, Ube2d1, Ube2e1, Ube2i,
Ube2s, Vps4a, Vrk1, Vrk2, Wapl, Xpo1, Zw10, Zwilch, Zwint

Identifier: R-RNO-2555396.1
